Organism: Danio rerio
Source: Alliance of Genome Resources curated wild-type expression
Aspect: zebrafish anatomy

Genes expressed here (2):
- arr3b (arrestin 3b, retinal (X-arrestin)): (Larval:Protruding-mouth, RNA in situ) PMID:39531499; (Larval:Day 4, RNA-seq) PMID:39531499
- opn1sw1 (opsin 1 (cone pigments), short-wave-sensitive 1): (Larval:Protruding-mouth, immunohistochemistry) PMID:26802877; (Adult, RNA in situ) PMID:26180064; 3 more

Structure: UV sensitive photoreceptor cell
Identifier: ZFA:0009221
Synonyms: UV sensitive photoreceptor cells
Parent terms: is a photoreceptor cell
